Organism: Candida albicans SC5314
Source: Gene Ontology annotations
Aspect: biological process
Evidence codes: IEA electronic annotation

Genes annotated directly (1):
- CDC42 (Rho family GTPase): acts upstream of or within, IEA

GO term: regulation of endocytic recycling
Any process that modulates the frequency, rate or extent of endocytic recycling.
Identifier: GO:2001135
Parent terms: is a regulation of intracellular transport; is a regulation of vesicle-mediated transport
Regulates: regulates endocytic recycling
